# positive regulation of osteoclast proliferation

Organism: Gallus gallus
Source: Gene Ontology annotations
Aspect: biological process
Evidence codes: IEA electronic annotation

Any process that increases the rate, frequency, or extent of the multiplication or reproduction of osteoclasts, resulting in the expansion of an osteoclast cell population.

Genes annotated directly (1):
- OCSTAMP (osteoclast stimulatory transmembrane protein): involved in, IEA

Identifier: GO:0090290
Parent terms: is a positive regulation of leukocyte proliferation; is a regulation of osteoclast proliferation
Regulates: positively regulates osteoclast proliferation
